Organism: Caenorhabditis elegans
Source: Alliance of Genome Resources curated wild-type expression

Genes expressed here (29):
- arl-13 (ADP-ribosylation factor-like protein 13B): (Nematoda Life Stage, in situ reporter) PMID:15314642
- arl-6 (ADP-ribosylation factor-like protein 6): (Nematoda Life Stage, in situ reporter) PMID:15314642
- atp-2 (ATP synthase subunit beta, mitochondrial): (Nematoda Life Stage, in situ reporter) PMID:15563610
- bbs-1 (BBSome complex member BBS1): (Nematoda Life Stage, in situ reporter) PMID:14520415
- bbs-2 (BBSome complex member bbs-2): (Nematoda Life Stage, in situ reporter) PMID:14520415
- bbs-5 (BBSome complex member bbs-5): (Nematoda Life Stage, in situ reporter) PMID:15137946
- bbs-8 (Tetratricopeptide repeat protein 8): (Nematoda Life Stage, in situ reporter) PMID:14520415
- che-13 (Intraflagellar transport protein che-13): (Nematoda Life Stage, in situ reporter) PMID:12651157
- che-2 (WD_REPEATS_REGION domain-containing protein): (Nematoda Life Stage, in situ reporter) PMID:10518500
- cwp-5 (Coexpressed With Polycystins): (Nematoda Life Stage, in situ reporter) PMID:20223935
- eat-20 (Abnormal pharyngeal pumping eat-20): (Nematoda Life Stage, immunohistochemistry) PMID:10655217
- ida-1 (Receptor-type tyrosine-protein phosphatase-like ida-1): (Nematoda Life Stage, in situ reporter) PMID:11086294
- ins-2 (putative insulin-like peptide beta-type 2): (Nematoda Life Stage, in situ reporter) PMID:11274053
- klp-6 (Kinesin-like protein): (Nematoda Life Stage, in situ reporter) PMID:15753033
- ldb-1 (LIM domain-binding protein 1;LIM interaction domain-containing protein): (Nematoda Life Stage, in situ reporter) PMID:10993673
- lov-1 (Location of vulva defective 1): (Nematoda Life Stage, in situ reporter) PMID:10517638; (Nematoda Life Stage, in situ reporter) PMID:15563610
- mab-20 (Semaphorin-2A): (Nematoda Life Stage, in situ reporter) PMID:10648234
- mab-3 (Protein male abnormal 3): (Nematoda Life Stage, in situ reporter) PMID:11003845
- mec-6 (Mechanosensory abnormality protein 6): (Nematoda Life Stage, in situ reporter) PMID:12478294
- nphp-1 (Nephrocystin-1-like protein): (Nematoda Life Stage, in situ reporter) PMID:15659564; (Nematoda Life Stage, in situ reporter) PMID:15817158
- nphp-4 (uncharacterized protein): (Nematoda Life Stage, in situ reporter) PMID:15817158
- osm-12 (BBSome complex member bbs-7): (Nematoda Life Stage, in situ reporter) PMID:14520415
- osm-5 (Intraflagellar transport protein 88 homolog): (Nematoda Life Stage, immunohistochemistry) PMID:11290289; (Nematoda Life Stage, in situ reporter) PMID:11290289
- osm-9 (Ion transport domain-containing protein): (Nematoda Life Stage, in situ reporter) PMID:18037411
- pkd-2 (Polycystin-2): (Nematoda Life Stage, in situ reporter) PMID:10517638; (Nematoda Life Stage, in situ reporter) PMID:15753033; 5 more
- sop-3 (Mediator complex subunit 1;Mediator of RNA polymerase II transcription subunit 1.1): (Nematoda Life Stage, in situ reporter) PMID:11171401
- stam-1 (Signal transducing adapter molecule 1): (Nematoda Life Stage, in situ reporter) PMID:17581863
- ten-1 (EGF-like domain-containing protein;Teneurin-1;Tox-GHH domain-containing protein): (Nematoda Life Stage, in situ reporter) PMID:15936327
- unc-130 (Forkhead box protein unc-130): (Nematoda Life Stage, in situ reporter) PMID:11018016

Structure: R9BR
Male sensory rays, neuron, darkly staining tip, open to outside
Identifier: WBbt:0003966
Parent terms: is a post-embryonic cell; is a R9B; part of ray 9 right
